Lung v1-L1-B
Homo sapiens, Enrichr library Azimuth 2023

Set type: marker genes of a cell type
Resource: https://azimuth.hubmapconsortium.org/

Genes (9):
- ADAM28 (ADAM metallopeptidase domain 28)
- BANK1 (B cell scaffold protein with ankyrin repeats 1)
- BLK (BLK proto-oncogene, Src family tyrosine kinase)
- CD22 (CD22 molecule)
- CD79A (CD79a molecule)
- CD79B (CD79b molecule)
- LINC00926 (long independently transcribed non-coding RNA 926)
- SP140 (SP140 nuclear body protein)
- VPREB3 (V-set pre-B cell surrogate light chain 3)
